Organism: Homo sapiens
Source: miEAA, miRTarBase mature

microRNAs (2):
hsa-let-7b-5p, hsa-miR-375-3p

microRNA set: GPHN
